Organism: Mus musculus
Source: miEAA, miRWalk GO mature

microRNAs (3):
mmu-miR-17-5p, mmu-miR-301b-3p, mmu-miR-324-3p

microRNA set: GO0001618 viral receptor activity
